NONHSAG007304
Homo sapiens, miEAA, NPInter precursor

microRNAs (3):
hsa-mir-107, hsa-mir-24-1, hsa-mir-6838
